# trans-synaptic signaling by endocannabinoid, modulating synaptic transmission

Organism: Bos taurus
Source: Gene Ontology annotations
Aspect: biological process
Evidence codes: IEA electronic annotation

Cell-cell signaling between presynapse and postsynapse, via the release and reception of endocannabinoid ligands, that modulates the synaptic transmission properties of the synapse.

Genes annotated directly (2):
- CNR2 (cannabinoid receptor 2): involved in, IEA
- F2R (coagulation factor II thrombin receptor): involved in, IEA

Identifier: GO:0099553
Parent terms: is a trans-synaptic signaling by endocannabinoid; is a trans-synaptic signaling by lipid, modulating synaptic transmission
